mitochondrial respiratory chain complex IV (GO:0005751)
Danio rerio, FishEnrichr library GO Cellular Component 2018

Set type: genes annotated to a Gene Ontology cellular component

Genes (15):
- cox4i2 (cytochrome c oxidase subunit 4I2)
- cox5ab (cytochrome c oxidase subunit 5Ab)
- coxfa4b (cytochrome c oxidase associated subunit FA4 b)
- cox4i1l (cytochrome c oxidase subunit 4I1, like)
- cox4i1 (cytochrome c oxidase subunit 4I1)
- cox6a1 (cytochrome c oxidase subunit 6A1)
- cox6a2 (cytochrome c oxidase subunit 6A2)
- coxfa4a (cytochrome c oxidase associated subunit FA4 a)
- cox7c (cytochrome c oxidase subunit 7C)
- cox5bb (cytochrome c oxidase subunit 5Bb)
- ndufa4l2a (NDUFA4 mitochondrial complex associated like 2a)
- cox5aa (cytochrome c oxidase subunit 5Aa)
- cox5ba (cytochrome c oxidase subunit 5Ba)
- coxfa4l3 (cytochrome c oxidase associated subunit FA4L3)
- cox5b2 (cytochrome c oxidase subunit 5B2)
